Gene set: Diffuse Lymphoma
Species: Homo sapiens
Database: Enrichr library GeDiPNet 2023
Set type: genes associated with a disease
Resource: http://gedipnet.bicnirrh.res.in/

Genes (85):
- ABCB1 (ATP binding cassette subfamily B member 1)
- ABCG2 (ATP binding cassette subfamily G member 2 (JR blood group))
- ALK (ALK receptor tyrosine kinase)
- ARAP3 (ArfGAP with RhoGAP domain, ankyrin repeat and PH domain 3)
- B2M (beta-2-microglobulin)
- BCAS2 (BCAS2 pre-mRNA processing factor)
- BCL10 (BCL10 immune signaling adaptor)
- BCL2 (BCL2 apoptosis regulator)
- BCL6 (BCL6 transcription repressor)
- BHMT (betaine--homocysteine S-methyltransferase)
- CARD11 (caspase recruitment domain family member 11)
- CASP10 (caspase 10)
- CAT (catalase)
- CBS (cystathionine beta-synthase)
- CCDC86 (coiled-coil domain containing 86)
- CD274 (CD274 molecule)
- CD79A (CD79a molecule)
- CD79B (CD79b molecule)
- CD86 (CD86 molecule)
- CDC42BPB (CDC42 binding protein kinase beta)
- CDK1 (cyclin dependent kinase 1)
- CDK2 (cyclin dependent kinase 2)
- CDKN2A (cyclin dependent kinase inhibitor 2A)
- CHEK2 (checkpoint kinase 2)
- CLTC (clathrin heavy chain)
- CREBBP (CREB binding lysine acetyltransferase)
- CSF2 (colony stimulating factor 2)
- CSF3 (colony stimulating factor 3)
- CYP2E1 (cytochrome P450 family 2 subfamily E member 1)
- DLEU1 (deleted in lymphocytic leukemia 1)
- EP300 (EP300 lysine acetyltransferase)
- EPHX1 (epoxide hydrolase 1)
- EZH2 (enhancer of zeste 2 polycomb repressive complex 2 subunit)
- FAS (Fas cell surface death receptor)
- FBXO11 (F-box protein 11)
- FOXO1 (forkhead box O1)
- FPGS (folylpolyglutamate synthase)
- GLI1 (GLI family zinc finger 1)
- GNA13 (G protein subunit alpha 13)
- HLA-B (major histocompatibility complex, class I, B)
- HLA-DRB1 (major histocompatibility complex, class II, DR beta 1)
- IFNA2 (interferon alpha 2)
- IKZF1 (IKAROS family zinc finger 1)
- IMMP2L (inner mitochondrial membrane peptidase subunit 2)
- IRF8 (interferon regulatory factor 8)
- JAK2 (Janus kinase 2)
- KALRN (kalirin RhoGEF kinase)
- KMT2D (lysine methyltransferase 2D)
- MALT1 (MALT1 paracaspase)
- MMEL1 (membrane metalloendopeptidase like 1)
- MTHFR (methylenetetrahydrofolate reductase)
- MYC (MYC proto-oncogene, bHLH transcription factor)
- MYD88 (MYD88 innate immune signal transduction adaptor)
- NCOA5 (nuclear receptor coactivator 5)
- NECTIN2 (nectin cell adhesion molecule 2)
- NOM1 (nucleolar protein with MIF4G domain 1)
- NOTCH2 (notch receptor 2)
- PDPK1 (3-phosphoinositide dependent protein kinase 1)
- PIK3CA (phosphatidylinositol-4,5-bisphosphate 3-kinase catalytic subunit alpha)
- PIK3CB (phosphatidylinositol-4,5-bisphosphate 3-kinase catalytic subunit beta)
- PIK3CD (phosphatidylinositol-4,5-bisphosphate 3-kinase catalytic subunit delta)
- PIK3CG (phosphatidylinositol-4,5-bisphosphate 3-kinase catalytic subunit gamma)
- PRDM1 (PR/SET domain 1)
- PRDM11 (PR/SET domain 11)
- PRDX3 (peroxiredoxin 3)
- PRDX4 (peroxiredoxin 4)
- PRF1 (perforin 1)
- PVT1 (Pvt1 oncogene)
- RAD54B (RAD54 homolog B)
- RAD54L (RAD54 like)
- RANGAP1 (Ran GTPase activating protein 1)
- RPS6KB1 (ribosomal protein S6 kinase B1)
- SEC31A (SEC31 homolog A, COPII component)
- SGK1 (serum/glucocorticoid regulated kinase 1)
- SHMT1 (serine hydroxymethyltransferase 1)
- SKP2 (S-phase kinase associated protein 2)
- SOD2 (superoxide dismutase 2)
- SOD3 (superoxide dismutase 3)
- SPEN (spen family transcriptional repressor)
- STAT6 (signal transducer and activator of transcription 6)
- TFRC (transferrin receptor)
- TNPO2 (transportin 2)
- TRAF5 (TNF receptor associated factor 5)
- TXNIP (thioredoxin interacting protein)
- TYMS (thymidylate synthetase)
